Set: GP5d
Species: Homo sapiens
Database: Enrichr library DepMap CRISPR GeneDependency CellLines 2023
Set type: genes whose CRISPR knockout reduces the fitness of a cancer cell line
Resource: https://depmap.org/

Genes (505):
KIFBP, ACAP3, GJA1, RPUSD4, ACACA, MYBL2, PPM1D, MRPS7, STK3, YPEL1, PRCC, NME6, ASPM, PIK3CA, ARL4D, CNOT7, ZNF37A, FBLIM1, LIAS, CFDP1, MT1X, MRPL3, DLD, FGG, OR2L2,
PRKAR2A, IMPDH2, KRTAP4-8, TAF13, TUFM, EXOC8, TUBD1, RHBDF1, OR4K1, TUBB4B, AARS2, MRPS9, XAGE3, BMPR2, CHTF8, TAF1D, STXBP3, ARID2, ZNG1A, MRPL19, ADSS2, GAGE12H, NDUFB8, FCGR1A, EPOP,
PDE12, NDUFV1, LCN15, HUS1, C18orf32, PIGS, LST1, UBA5, ALG10B, CCDC137, FAIM, NDUFB1, PRORP, H2BC26, COX5B, QRSL1, TWNK, KRTAP9-6, UQCR11, INS, MED7, COX8A, NDUFS2, BMPR1A, FARS2,
TCERG1, PTBP1, CCDC102A, ABRAXAS1, H1-4, DERL2, SLC4A7, NXT1, TRAF2, RPL35A, RB1CC1, KRTAP10-1, CROCC, SLC2A1, MZF1, KRT8, ACTR3C, POM121, COX6B1, MLX, OR4S2, MRPS28, ZNF273, RPL22L1, NDUFAF3,
FAAP100, PPM1G, UBE2Z, MT1HL1, NFKBIE, VDAC2, MRPL51, NFYA, ZFC3H1, MUC20, TUBE1, GIGYF2, ERAL1, MDM4, GATAD2A, THOC6, METTL17, DUXA, APC, OLA1, SRPK1, COX6C, ELOF1, MRPS35, SATB2,
MYB, ECSIT, RAET1L, TSFM, GNG5, PPP6R3, CTNNB1, ZC3H13, COIL, PNISR, NSMCE4A, GLRX3, RHPN1, VTI1B, LCE2C, EGFL7, DARS2, PNRC2, GATC, ZDHHC7, FBXW7, ROPN1, NARF, NDUFA8, PI4KB,
COP1, ATP5MC1, EIF5AL1, ERBB2, SMG1, RPL7L1, THAP5, ATP5PF, CEND1, TWF1, LENG8, HSP90AB1, HEXIM1, SNRPD3, PTMS, WHR1, GOT2, RBM33, POLR1G, NDUFA5, AURKAIP1, LCE1F, POT1, COX4I1, TFAP4,
SLC25A19, PNKP, SNRPA, INTS4, CWC25, ANKRD36, ARID4B, YJEFN3, NDUFA9, DIAPH1, KRTAP4-3, OR5T2, HSD17B10, CD46, MRM2, BNIP2, LLPH, HNRNPA1L2, UQCRQ, IGLON5, MPV17L2, DEFB135, SPAG5, GRSF1, GNAQ,
SYNCRIP, H3-3B, TPSAB1, IRF2BP2, MTRF1L, OR2B2, DHRS13, KIF18B, SPRR1B, HCFC1R1, KNTC1, ZNF486, NFU1, TRIP13, PRKACA, FAAP20, SLC25A38, OR2T2, ATP5ME, MRPS15, RPL36A, CEP350, ADRM1, KIF14, BLM,
KRT6A, ATP5MK, MKLN1, NDUFS7, TRNAU1AP, C9orf78, TEDC1, NDUFA6, ISYNA1, OTUB1, NAMPT, TEFM, MRPL14, MRPL12, CNOT6L, NARS2, NME2, MRPL17, MECR, KRAS, TRIM28, USP17L10, DCP2, BBS5, OR2T6,
MRPL15, MRPS18B, UQCC3, MARCHF5, RAC3, RPL21, TLCD1, ANXA8L1, CHTF18, FAR2, MT1A, MRPL48, WDR36, YWHAZ, OR5B3, TSC2, AMY2A, FAM168A, WRN, SEPTIN14, TOX4, SETDB1, SSBP1, ZCCHC7, FBXO7,
CSH2, MRPS26, RHOF, KRTAP10-9, H2BC18, CDX2, RBM10, ATP5PO, EIF4H, RPL15, ALDOC, MRPL23, SLC31A1, MICOS13, HNRNPA1, DDA1, TEDC2, HIGD2A, SNRNP48, CKS2, ARHGEF5, CYC1, CCDC144A, NDUFS3, LSM14A,
LRP1B, PFAS, LGALS9, MT2A, MRPL47, DET1, MARCHF9, MRPS33, PTP4A1, CMC1, ZNF181, NUDT16L1, NDUFB4, NDUFS1, OR8K5, MRPL18, SREK1, C19orf25, NPM1, PHF12, VEZT, CLPX, ZP3, LENG1, CD2BP2,
MRPL28, BRD2, GML, EED, RFK, CIT, PTTG1, MRPS30, UBE2S, SVBP, NIPBL, MCMBP, CEP295, SLC25A51, KIFC1, NDUFA2, MRPL42, EIF5B, MRPL50, SUMO2, MRPS25, BCS1L, HNF1B, ENSA, FASN,
RARS2, KIAA2013, TRMT10C, NDUFAF4, NDUFB5, FANCM, GPAT2, BAP1, COXFA4, TCF7L2, DNAJA1, C5orf15, FPGS, PTAR1, EXOC4, CDC25A, AKR1B15, FERMT1, MRPL54, SLIRP, MIMS1, USP18, MED19, LRRC37B, HNRNPA2B1,
RPSA, PLEKHM1, MRPL44, ARHGEF7, EEF1A1, KLF5, PDS5A, ARHGAP11A, HARS2, NGRN, ZNF143, SAMD4B, MRPL9, PM20D1, MRPL20, CEP131, DRG1, WFDC9, MEAF6, AP1S2, CIRSR, KIAA1143, AXIN2, SSX5, G3BP2,
TENT4B, TMEM240, SSBP4, CCNE1, TMEM230, ISCA1, SMIM7, ATP23, COX10, OR4D2, NIBAN2, GGTLC1, PYURF, NDUFA1, PDCD6, RAB10, CMTR2, CDCA3, KPNA2, MICOS10, LSM12, PCNT, COQ10B, SLC25A5, BTBD7,
ZNF593, DHX30, FLII, RPS10, ADAM21, BMP8B, CIMIP2A, EIF4ENIF1, GLRX5, GRAP, ZBTB7A, RPS2, UBE2G2, PRDM10, POLR1D, OR10A7, CS, PTGES2, MIOS, VCF2, PTCD1, NDUFB6, KRTAP19-7, CEP85, OR5M11,
AHCYL1, NAA35, RTTN, CNIH4, STX4, MRPS27, PIGY, KRTAP21-1, UBE2J2, EDC4, MNT, NDUFB2, MRPS17, HCCS, MCCD1, MRPL46, RSRC2, PDCD5, MDM2, RCC1L, RPL23A, XKR8, UBE4B, WARS2, IRS2,
MARCHF4, ATP5MG, ZNF322, WDR70, RILP, RRN3, SIGLEC11, RABIF, PLEKHN1, BRCA1, CLDN6, EARS2, MEMO1, NDUFA13, H3C1, GATB, DPCD, RPL6, EP300, SLC6A6, MRPS6, CNOT2, HSF1, RABL2A, TIMMDC1,
BARD1, TIPRL, SUZ12, RPL13A, LARS2
